Disease: spinocerebellar ataxia 17
Species: Danio rerio
Database: Alliance of Genome Resources disease annotations
Description: An autosomal dominant cerebellar ataxia that is characterized by chorea, dementia, dystonia, spasiticity and seizure, has material basis in CAG repeat expansion in the TBP gene.
Identifier: DOID:0050967
Synonyms: cerebelloparenchymal disorder II; CPD2; CPD, late-onset recessive type; HDL4; Huntington's Disease-Like 4; Huntington Disease-Like 4
Parent terms: is a digenic disease; is a autosomal dominant cerebellar ataxia; is a olivopontocerebellar atrophy
Evidence codes: IEA electronic annotation

Associated genes (2):
- tbp (TATA box binding protein): implicated via orthology, IEA based on SPT15 (Sce), TBP (Hsa), Tbp (Mmu)
- tbpl2 (TATA box binding protein like 2): implicated via orthology, IEA based on SPT15 (Sce)
